Gene list: IL2RB
Species: Homo sapiens
Database: Harmonizome dataset Pathway Commons Protein-Protein Interactions
Description: interleukin 2 receptor, beta. The interleukin 2 receptor, which is involved in T cell-mediated immune responses, is present in 3 forms with respect to ability to bind interleukin 2. The low affinity form is a monomer of the alpha subunit and is not involved in signal transduction. The intermediate affinity form consists of an alpha/beta subunit heterodimer, while the high affinity form consists of an alpha/beta/gamma subunit heterotrimer. Both the intermediate and high affinity forms of the receptor are involved in receptor-mediated endocytosis and transduction of mitogenic signals from interleukin 2. The protein encoded by this gene represents the beta subunit and is a type I membrane protein. [provided by RefSeq, Jul 2008] (NCBI Entrez Gene Database, 3560)
Link: http://www.ncbi.nlm.nih.gov/gene/3560
Set type: interacting protein
Association: protein-protein associations from low-throughput or high-throughput protein-protein interaction data
Measurement: association by data aggregation

Genes (95):
UBC MAPK9 HRAS BRK1 CD3G WASF1 RACK1 SOS1 KRAS IRS2 PDPK1 CD8B WASF2 STAT5A HLA-A PRKCE ABI2 IL2 CYFIP2 CD3E ARF6 DOK2 SHC1 ABI1 IKZF3
BTK PIK3CA CYTH3 CISH VAV2 SOCS1 SMPD1 CYTH2 MAPK14 ITK LCK RAF1 CD3D MAP2K1 JAK2 EPS8 MAP2K2 JAK3 RHOB GSN PRKCZ HGS AKT3 MTOR NEDD4
SOS2 SOCS3 EIF3B AKT1 IL15 IL2RA SHB APC SGMS1 CD247 AKT2 SYK JAK1 LYN STAT1 PRKCB GAB1 MAPK11 FYN ARAP3 IL15RA NCKAP1 CYTH1 CD8A B2M
PIK3R1 RHOC MAPK8 STAT5B IRS1 UGCG PTPN6 ADAP1 DOK1 ARHGEF4 IL2RG RAC1 SLA2 NRAS HNF4A RHOA PIK3CB GRB2 SGK1 STAT3
